Organism: Homo sapiens
Source: CellMarker 2.0
Tissue: Brain
Condition: normal

Marker genes (9):
- KIR2DL1 (killer cell immunoglobulin like receptor, two Ig domains and long cytoplasmic tail 1): experiment (PMID 33592174)
- SAMD3 (sterile alpha motif domain containing 3): experiment (PMID 34880454)
- ICAM1 (intercellular adhesion molecule 1): experiment (PMID 30214039)
- GGT1 (gamma-glutamyltransferase 1): reported as CD224; experiment (PMID 31332390)
- DOCK2 (dedicator of cytokinesis 2): experiment (PMID 34880454)
- GNLY (granulysin): experiment (PMID 34880454); review (PMID 32832664)
- GZMB (granzyme B): experiment (PMID 34880454)
- KIR2DS4 (killer cell immunoglobulin like receptor, two Ig domains and short cytoplasmic tail 4 (gene/pseudogene)): experiment (PMID 33592174)
- KIR2DL3 (killer cell immunoglobulin like receptor, two Ig domains and long cytoplasmic tail 3): experiment (PMID 33592174)

Cell type: Natural killer cell, Brain
Cell Ontology: CL:0000623
Papers: Increased macrophages and changed brain endothelial cell gene expression in the frontal cortex of people with schizophrenia displaying inflammation. Molecular psychiatry 2019 (PMID 30214039) | A case report of clonal EBV-like memory CD4 + T cell activation in fatal checkpoint inhibitor-induced encephalitis. Nature medicine 2019 (PMID 31332390) | Deep learning-based cell composition analysis from tissue expression profiles. Science advances 2020 (PMID 32832664) | Inhibitory CD161 receptor identified in glioma-infiltrating T cells by single-cell analysis. Cell 2021 (PMID 33592174) | Single-cell RNA sequencing reveals B cell-related molecular biomarkers for Alzheimer's disease. Experimental & molecular medicine 2021 (PMID 34880454)
